Organism: Saccharomyces cerevisiae
Source: YeastEnrichr library PPI Hubs BioGRID 2018
Set type: interaction partners of the named gene

Genes (59):
ACS2, ALF1, ATP2, BIM1, BNI1, CCT6, CLU1, CRM1, CSE4, DHH1, DYN1, EFT1, EMW1, ERV25, FAS1, GCN1, GCN20, GFA1, GIS2, HIS4, HSP104, HSP60, KAP122, KAR3, MAE1,
MAK21, MMS22, NUM1, PHO4, POR1, PSA1, PUF3, RAD3, REA1, RPC82, RPL18A, RPN1, RPN2, RPN9, RPT3, RPT4, RPT6, RVB1, RVB2, SAM1, SAP155, SGF29, SPB4, SRO9, SSB1,
SSB2, STU2, TIF4631, TRP3, TUB1, TUB2, UBC, VAM6, VMA1

Gene set: TUB3
